GO term: proteasome binding
Species: Xenopus tropicalis
Database: Gene Ontology annotations
Description: Binding to a proteasome, a large multisubunit protein complex that catalyzes protein degradation.
Identifier: GO:0070628
Parent terms: is a protein-containing complex binding
Aspect: molecular function
Evidence codes: IBA biological aspect of ancestor; IEA electronic annotation; ISS sequence or structural similarity

Genes annotated directly (6):
- psmd14 (proteasome 26S subunit, non-ATPase 14): enables, IBA
- psme4 (proteasome activator subunit 4): enables, IEA
- psmf1 (proteasome inhibitor subunit 1): enables, IEA
- rad23b (RAD23 homolog B, nucleotide excision repair protein): enables, IBA
- ubac1 (UBA domain containing 1): enables, ISS
- usp14 (ubiquitin specific peptidase 14): enables, IBA
